Organism: Macaca mulatta
Source: Gene Ontology annotations
Aspect: biological process
Evidence codes: IEA electronic annotation

Genes annotated directly: involved in, IEA (8):
- SLC25A2 (solute carrier family 25 member 2)
- SLC25A29 (solute carrier family 25 member 29)
- SLC66A1 (solute carrier family 66 member 1)
- SLC66A1L (solute carrier family 66 member 1 like)
- SLC7A1 (solute carrier family 7 member 1)
- SLC7A2 (solute carrier family 7 member 2)
- SLC7A3 (solute carrier family 7 member 3)
- TMEM44 (transmembrane protein 44)

GO term: L-lysine transmembrane transport
The directed movement of L-lysine across a membrane.
Identifier: GO:1903401
Parent terms: is a L-lysine transport; is a L-alpha-amino acid transmembrane transport
Child terms with annotated genes: L-lysine import across plasma membrane (1)
